Gene set: intracellular lipid transport
Species: Homo sapiens
Database: Harmonizome dataset GO Biological Process Annotations 2023
Description: The directed movement of lipids within cells. (Gene Ontology, GO_0032365)
Link: http://amigo.geneontology.org/amigo/term/GO_0032365
Set type: biological process
Association: gene-biological process associations from curated gene annotations
Measurement: association by literature curation

Genes (19):
- ABCD1 (ATP binding cassette subfamily D member 1)
- ABCD2 (ATP binding cassette subfamily D member 2)
- ABCD3 (ATP binding cassette subfamily D member 3)
- ABCD4 (ATP binding cassette subfamily D member 4)
- ARV1 (ARV1 fatty acid homeostasis modulator)
- CERT1 (ceramide transporter 1)
- CPT1A (carnitine palmitoyltransferase 1A)
- CPT1B (carnitine palmitoyltransferase 1B)
- CPT2 (carnitine palmitoyltransferase 2)
- FABP3 (fatty acid binding protein 3)
- GLTP (glycolipid transfer protein)
- GRAMD1A (GRAM domain containing 1A)
- GRAMD1B (GRAM domain containing 1B)
- GRAMD1C (GRAM domain containing 1C)
- NPC2 (NPC intracellular cholesterol transporter 2)
- PLEKHA8P1 (pleckstrin homology domain containing A8 pseudogene 1)
- SGPP1 (sphingosine-1-phosphate phosphatase 1)
- SLC25A20 (solute carrier family 25 member 20)
- TMEM41B (transmembrane protein 41B)
